Disease: distal arthrogryposis type 1B
Species: Drosophila melanogaster
Database: Alliance of Genome Resources disease annotations
Description: A distal arthrogryposis type 1 that has material basis in heterozygous mutation in the MYBPC1 gene on chromosome 12q23.2.
Identifier: DOID:0111598
Synonyms: DA1B
Parent terms: is a autosomal dominant disease; is a distal arthrogryposis type 1
Evidence codes: IEA electronic annotation

Associated genes (1):
- MnM (myomesin and myosin binding protein): implicated via orthology, IEA based on MYBPC1 (Hsa)
